PMC4338795-peerj-03-778-s005.docx-0-Kinases In The LRRK2 Interactome LRRK2
Homo sapiens, Enrichr library Rummagene kinases

Study: PMC4338795
Set type: gene sets mined from supplementary tables of open-access papers
Resource: https://rummagene.com/

Genes (12):
- AKT1 (AKT serine/threonine kinase 1)
- BUB1B-PAK6 (BUB1B-PAK6 readthrough)
- GAK (cyclin G associated kinase)
- GSK3B (glycogen synthase kinase 3 beta)
- LRRK1 (leucine rich repeat kinase 1)
- MAP2K3 (mitogen-activated protein kinase kinase 3)
- MAP2K6 (mitogen-activated protein kinase kinase 6)
- MAP2K7 (mitogen-activated protein kinase kinase 7)
- MATK (megakaryocyte-associated tyrosine kinase)
- NEK1 (NIMA related kinase 1)
- PAK6 (p21 (RAC1) activated kinase 6)
- PRKDC (protein kinase, DNA-activated, catalytic subunit)
